Gene set: oxidoreductase activity, acting on paired donors, with incorporation or reduction of molecular oxygen, reduced flavin or flavoprotein as one donor, and incorporation of one atom of oxygen (GO:0016712)
Species: Caenorhabditis elegans
Database: WormEnrichr library GO Molecular Function 2018
Set type: genes annotated to a Gene Ontology molecular function

Genes (39):
cyp-34A9 cyp-35A2 cyp-33C2 cyp-33C9 cyp-33C6 cyp-34A1 cyp-35A4 cyp-35A5 cyp-33C3 cyp-35D1 cyp-33E1 cyp-35A3 cyp-35B3 cyp-33E3 cyp-34A2 cyp-33C4 cyp-33D1 cyp-34A7 cyp-33C8 cyp-35B2 cyp-33E2 cyp-33C11 cyp-35C1 cyp-33A1 cyp-35B1
cyp-33C1 cyp-34A8 cyp-36A1 cyp-23A1 cyp-33D3 dach-1 cyp-33C12 cyp-34A10 daf-9 cyp-34A5 cyp-34A6 cyp-33C7 cyp-33B1 cyp-35A1
